# siderophore biosynthetic process

Organism: Danio rerio
Source: Gene Ontology annotations
Aspect: biological process
Evidence codes: IBA biological aspect of ancestor; ISS sequence or structural similarity

The chemical reactions and pathways resulting in the formation of siderophores, low molecular weight Fe(III)-chelating substances made by aerobic or facultatively anaerobic bacteria, especially when growing under iron deficient conditions. The complexes of Fe(3+)-siderophores have very high stability constants and are taken up by specific transport systems by microorganisms; the subsequent release of iron requires enzymatic action.

Genes annotated directly (1):
- bdh2 (3-hydroxybutyrate dehydrogenase 2): involved in, ISS; IBA

Identifier: GO:0019290
Synonyms: siderophore anabolism; siderophore biosynthesis; siderophore formation; siderophore synthesis
Parent terms: is a siderophore metabolic process; is a nonribosomal peptide biosynthetic process; is a secondary metabolite biosynthetic process
